GO Biological Process 2018
Organism: Drosophila melanogaster
Source: FlyEnrichr
Each entry lists genes annotated to a Gene Ontology biological process.

## cellular response to arsenic-containing substance (GO:0071243)
Genes: hep, Mekk1, bsk, p38a, rl, p38b

## malate metabolic process (GO:0006108)
Genes: Fum1, Menl-1, Menl-2, Men, Men-b, Mdh1, CG7848

## negative regulation of glial cell proliferation (GO:0060253)
Genes: wts, hpo, kibra, slmb, Mer, ago

## fatty acid beta-oxidation using acyl-CoA oxidase (GO:0033540)
Genes: ACOX1, Mfe2, Acox3, CG4586, Acox57D-p, CG17544, Acox57D-d

## brain segmentation (GO:0035284)
Genes: oc, vvl, ems, lab, Mgat1

## actin filament depolymerization (GO:0030042)
Genes: tsr, twf, psidin, flr, Mical

## regulation of mitochondrial fusion (GO:0010635)
Genes: Miga, Pink1, Marf, Opa1, mtsh, park

## activation of JUN kinase activity (GO:0007257)
Genes: Mkk4, hep, syd, Takl1, slpr

## negative regulation of MAPK cascade (GO:0043409)
Genes: ATPsynD, Ptp61F, Mkp3, PTP-ER, sty, heix, Fak, alph

## muscle tissue development (GO:0060537)
Genes: flw, rumi, kuz, Mlp84B, Mlp60A

## microtubule anchoring (GO:0034453)
Genes: Moe, klar, Msp300, CG7131, CG9286

## positive regulation of mitotic nuclear division (GO:0045840)
Genes: dpn, Moe, Dhc64C, bru1, Nipped-B, fzr, Mgtor

## regulation of transcription from RNA polymerase III promoter (GO:0006359)
Genes: Tbp, Myc, nclb, Maf1, gcl

## determination of digestive tract left/right asymmetry (GO:0071907)
Genes: shg, bsk, tin, Rac1, puc, Myo31DF

## microvillus organization (GO:0032528)
Genes: psd, Cad99C, Myo61F, ck, chp, PQBP1

## regulation of cardioblast cell fate specification (GO:0042686)
Genes: lqf, eve, pnt, Abd-B, N

## morphogenesis of an epithelial fold (GO:0060571)
Genes: Rho1, zip, sqa, RhoGEF2, dysf, fog, N, hkb

## L-amino acid transport (GO:0015807)
Genes: NAAT1, GC2, VGlut, GC1, Eaat1, Ctns, GlyT

## negative regulation of transcription elongation from RNA polymerase II promoter (GO:0034244)
Genes: RecQ5, Nelf-E, NELF-B, TH1, Nelf-A

## regulation of sodium ion transport (GO:0002028)
Genes: NKAIN, Teh4, Teh3, Teh2, Teh1, tipE

## N-terminal peptidyl-methionine acetylation (GO:0017196)
Genes: psidin, Naa15-16, Naa30A, Naa20A, Naa60

## regulation of cellular pH (GO:0030641)
Genes: Nhe1, Nhe3, Nhe2, Raf, Prestin, Ae2, Ndae1, Cln3

## receptor internalization (GO:0031623)
Genes: shi, comm, Nedd4, Su(dx), stg1

## negative regulation of DNA-templated transcription, elongation (GO:0032785)
Genes: RecQ5, Nelf-E, spt4, Spt5, NELF-B, TH1, Nelf-A

## receptor clustering (GO:0043113)
Genes: Grip, Nlg1, Neto, PICK1, Nrx-1, scrib, dlg1

## positive regulation of adenylate cyclase activity (GO:0045762)
Genes: amn, Lgr4, rk, Nf1, Lgr1, Lgr3

## perineurial glial growth (GO:0042066)
Genes: amn, poe, Nf1, eag, ine

## brain morphogenesis (GO:0048854)
Genes: ey, Lis-1, Prosap, asp, Nipped-B, toy

## synaptonemal complex assembly (GO:0007130)
Genes: cona, ball, corolla, Nipped-B, SA1, c(3)G

## synaptic vesicle membrane organization (GO:0048499)
Genes: shi, Ten-m, g, Nlg2, Ten-a

## tetrahydrofolate metabolic process (GO:0046653)
Genes: Mthfs, Nmdmc, CG5412, CG7560, Shmt, CG13551, Dhfr

## pseudouridine synthesis (GO:0001522)
Genes: Nop10, Gar1, Nop60B, Pus7, CG3045, Pus10, CG34140, NHP2

## regulation of compound eye pigmentation (GO:0048076)
Genes: arr, Pink1, Notum, esg, dsh, park, wg

## neuron cell-cell adhesion (GO:0007158)
Genes: Gli, Nlg1, Nrg, CG10339, bdl, Nlg3, Nlg2, Nlg4

## presynaptic membrane assembly (GO:0097105)
Genes: Nrx-IV, Gli, Nlg1, CG10339, Nrx-1, Nlg3, Nlg2, Nlg4

## positive regulation of response to DNA damage stimulus (GO:2001022)
Genes: Clbn, Nse1, Nse4, RpS3, eya

## positive regulation of RNA export from nucleus (GO:0046833)
Genes: Nup358, sbr, Nup214, U2af50, swm

## regulation of cellular protein localization (GO:1903827)
Genes: pros, Nup358, crb, Nup154, wls, Asap, aurA

## regulation of meiotic cell cycle (GO:0051445)
Genes: twe, mtrm, mio, rux, elgi, Nup44A, gwl, endos

## octopamine or tyramine signaling pathway (GO:0007211)
Genes: TyrRII, Oamb, Tbh, Oct-TyrR, TyrR

